GO term: regulation of hormone levels
Species: Drosophila melanogaster
Database: Gene Ontology annotations
Description: Any process that modulates the levels of hormone within an organism or a tissue. A hormone is any substance formed in very small amounts in one specialized organ or group of cells and carried (sometimes in the bloodstream) to another organ or group of cells in the same organism, upon which it has a specific regulatory action.
Identifier: GO:0010817
Parent terms: is a regulation of biological quality
Child terms with annotated genes: regulation of angiotensin levels in blood (3); hormone transport (1); regulation of hormone metabolic process (15); hormone metabolic process (82); regulation of hormone secretion (20)
Aspect: biological process
Evidence codes: IMP mutant phenotype

Genes annotated directly (1):
- lmd (lame duck): involved in, IMP PMID:25101872

Further genes annotated to more specific terms (117):
- 7B2 (7B2)
- AANATL2 (Arylalkylamine N-acetyltransferase-like 2)
- AdipoR (Adiponectin receptor)
- Akh (Adipokinetic hormone)
- Akr1B (Aldo-keto reductase 1B)
- Akt (Akt kinase)
- amon (amontillado)
- Ance (Angiotensin converting enzyme)
- AstA (Allatostatin A)
- AstC (Allatostatin C)
- bond (james bond)
- Cbl (Cbl proto-oncogene)
- CG12398 (uncharacterized protein)
- CG12539 (uncharacterized protein)
- CG13833 (uncharacterized protein)
- CG15537 (uncharacterized protein)
- CG15739 (uncharacterized protein)
- CG2065 (uncharacterized protein)
- CG2070 (uncharacterized protein)
- CG30491 (uncharacterized protein)
- CG30495 (uncharacterized protein)
- CG31075 (uncharacterized protein)
- CG32473 (uncharacterized protein)
- CG3842 (uncharacterized protein)
- CG45065 (uncharacterized protein)
- CG7675 (uncharacterized protein)
- CG8773 (uncharacterized protein)
- CG8774 (uncharacterized protein)
- CG9503 (uncharacterized protein)
- CG9512 (uncharacterized protein)
- CG9514 (uncharacterized protein)
- CG9518 (uncharacterized protein)
- CG9519 (uncharacterized protein)
- CG9521 (uncharacterized protein)
- CG9522 (uncharacterized protein)
- Cph (Chronophage)
- Cyp18a1 (Cytochrome P450 18a1)
- Cyp6t3 (Cytochrome P450 6t3)
- dco (discs overgrown)
- Desat1 (Desaturase 1)
- dib (disembodied)
- dimm (dimmed)
- disp (dispatched)
- ecd (ecdysoneless)
- eIF4EHP (eukaryotic translation initiation factor 4E homologous protein)
- Eip75B (Ecdysone-induced protein 75B)
- Elo68alpha (Elongase 68alpha)
- eloF (elongase F)
- Eo (Ecdysone oxidase)
- Epp (Ecdysteroid phosphate phosphatase)
- Est-6 (Esterase 6)
- Fad2 (Fad2)
- Fdx1 (Ferredoxin 1)
- Fdx2 (Ferredoxin 2)
- fh (frataxin)
- firl (firelighter)
- fiz (fezzik)
- Fpps (Farnesyl pyrophosphate synthase)
- Fur1 (Furin 1)
- GABA-B-R2 (metabotropic GABA-B receptor subtype 2)
- Gbp1 (Growth-blocking peptide 1)
- Glut1 (Glucose transporter 1)
- GstE14 (Glutathione S transferase E14)
- InR (Insulin-like receptor)
- Itpr (Inositol 1,4,5,-trisphosphate receptor)
- jhamt (juvenile hormone acid methyltransferase)
- Jhe (Juvenile hormone esterase)
- Jheh1 (Juvenile hormone epoxide hydrolase 1)
- Jheh2 (Juvenile hormone epoxide hydrolase 2)
- Jheh3 (Juvenile hormone epoxide hydrolase 3)
- JhI-21 (Juvenile hormone Inducible-21)
- Ldsdh1 (Lipid droplet subset dehydrogenase 1)
- Lst (Limostatin)
- Marf (Mitochondrial assembly regulatory factor)
- mdy (midway)
- Mip (Myoinhibiting peptide precursor)
- mld (molting defective)
- naz (nazgul)
- Nep3 (Neprilysin 3)
- ninaB (neither inactivation nor afterpotential B)
- Npc1a (Niemann-Pick type C-1a)
- Npc2a (Niemann-Pick type C-2a)
- Npc2b (Niemann-Pick type C-2b)
- nvd (neverland)
- Obp56h (Odorant-binding protein 56h)
- ouib (ouija board)
- Pdh (Photoreceptor dehydrogenase)
- phtm (phantom)
- PICK1 (Protein interacting with C kinase 1)
- PK1-R (Pyrokinin 1 receptor)
- por (porcupine)
- Ptth (Prothoracicotropic hormone)
- qless (qless)
- qm (quemao)
- Rab1 (Rab1)
- rasp (rasp)
- Rdh1 (Retinol dehydrogenase 1)
- rho (rhomboid)
- rho-4 (rhomboid-4)
- ru (roughoid)
- S (Star)
- sad (shadow)
- scu (scully)
- shd (shade)
- SP (Sex Peptide)
- speck (speck)
- Spn42Da (Serpin 42Da)
- spo (spook)
- spok (spookier)
- sro (shroud)
- stet (stem cell tumor)
- STUB1 (STIP1 homology and U-box containing protein 1)
- sturkopf (sturkopf)
- teq (Tequila)
- unc-104 (uncoordinated-104)
- usp (ultraspiracle)
- woc (without children)
